Phenotype: abnormal frontonasal mesenchyme morphology
Species: Mus musculus
Database: Mouse Genome Informatics, Mammalian Phenotype annotations of single-gene genotypes
Description: any structural anomaly of the embryonic connective tissue made up of loosely aggregated mesenchymal cells, supported by interlaminar jelly, that gives rise to the frontonasal region of the head
Identifier: MP:0011266
Synonyms: abnormal fronto-nasal mesenchyme morphology; abnormal naso-frontal mesenchyme morphology
Parent terms: is a abnormal head mesenchyme morphology

Genes whose perturbation gives this phenotype (5):
- am (amputated): am/am PMID:744952
- Sox10 (SRY (sex determining region Y)-box 10): Sox10<tm1Weg>/Sox10<tm1Weg> PMID:23643381
- Vax1 (ventral anterior homeobox 1): Vax1<tm1Pgr>/Vax1<tm1Pgr> PMID:28771384
- Ttn (titin): Ttn<shru>/Ttn<shru> PMID:15136139
- Alx1 (ALX homeobox 1): Alx1<em1Jian>/Alx1<em1Jian> PMID:35127681
